Organism: Homo sapiens
Source: miEAA, NPInter mature

microRNAs (23):
hsa-miR-103a-2-5p, hsa-miR-107, hsa-miR-1179, hsa-miR-1207-3p, hsa-miR-1287-5p, hsa-miR-1324, hsa-miR-141-3p, hsa-miR-194-5p, hsa-miR-196a-3p, hsa-miR-200a-3p, hsa-miR-3150a-3p, hsa-miR-3184-5p, hsa-miR-369-3p, hsa-miR-423-3p, hsa-miR-432-3p, hsa-miR-455-3p, hsa-miR-541-3p, hsa-miR-589-3p, hsa-miR-652-3p, hsa-miR-654-3p, hsa-miR-665, hsa-miR-671-3p, hsa-miR-744-3p

microRNA set: SRM
